B cell proliferation (GO:0042100)
Rattus norvegicus, miEAA, GO Annotations indirect mature

microRNAs (18):
- rno-miR-145-5p
- rno-miR-26b-5p
- rno-miR-212-3p
- rno-miR-1-3p
- rno-miR-26a-5p
- rno-miR-351-5p
- rno-miR-127-3p
- rno-miR-144-3p
- rno-miR-199a-5p
- rno-miR-15b-5p
- rno-miR-216a-5p
- rno-miR-27a-3p
- rno-miR-21-3p
- rno-miR-21-5p
- rno-miR-34a-5p
- rno-miR-181c-5p
- rno-miR-132-3p
- rno-miR-16-5p
